GO0015670 carbon dioxide transport
Rattus norvegicus, miEAA, miRWalk GO mature

microRNAs (6):
rno-miR-99b-5p, rno-miR-30a-3p, rno-miR-99a-5p, rno-miR-100-5p, rno-miR-223-3p, rno-miR-383-5p
